Endothelial cell, Superior frontal gyrus
Homo sapiens, CellMarker 2.0

Cell Ontology: CL:0000115
Papers: Molecular characterization of selectively vulnerable neurons in Alzheimer's disease. Nature neuroscience 2021 (PMID 33432193)
Tissue: Superior frontal gyrus
Condition: normal

Marker genes (1):
- CLDN5 (claudin 5): experiment (PMID 33432193)
